microRNA set: CACNG8
Species: Homo sapiens
Database: miEAA, NPInter mature

microRNAs (1):
- hsa-miR-652-3p
